Organism: Homo sapiens
Source: ChEA3 tissue library, skin
Content: genes co-expressed with the factor in samples of this tissue

Co-expressed genes (300):
ALOX5, CD74, LAPTM5, FGR, CSF1R, PIK3R5, FGD3, PARVG, PLCB2, C1QC, ARHGAP30, IL10RA, NAPSB, SLCO2B1, HLA-DPB1, NCF4, HCK, SIGLEC1, APOBR, ITGB2, STAB1, CYTH4, ARHGAP4, LSP1, ARHGAP9,
HLA-DMB, MYO15B, CD4, JAML, CLEC10A, TYMP, HLA-DPA1, ITGAM, CD14, PLVAP, ARHGAP45, CD53, LILRB2, CORO1A, ITGAX, FMNL1, WAS, WDFY4, CIITA, FOLR2, BTK, PLEK, SASH3, CCL19, TRBV29-1,
TPSB2, FCGR2B, TAGAP, TBC1D10C, RASSF5, SNX20, HSPA7, MPEG1, CD163, HK3, C11orf21, DOCK2, FUT7, TYROBP, NCKAP1L, PTPN6, TIFAB, CYBB, IL2RG, NKD2, TNFRSF1B, SELPLG, NLRC5, CD2, ADCY7,
LCP1, HLA-DRA, BIN2, FCGR2C, SPOCK2, SLAMF8, PIK3R6, HLA-DRB4, HLA-E, PTPRCAP, IKZF1, C1QB, CTSS, CYTIP, F13A1, TRBV5-6, TPSAB1, CD3E, CXCR3, IRF8, ARHGDIB, RASAL3, TRBJ1-4, ATP2A3, MYO1F,
TRBV4-1, RALGDS, GRAMD4, CD48, MS4A6A, TFEC, ADA2, MRC1, AKNA, TRBV6-5, CMKLR1, CLSTN3, SPNS3, SLAMF1, TNFRSF4, HCLS1, PTGDS, TRBV6-1, GZMM, NCF1B, PIK3CG, TOMM20P2, FERMT3, EVL, DOCK8,
FLT3, GRK2, FPR3, LCP2, MYO1G, RASSF2, IL2RB, NCF1C, PTPRE, TRBV7-2, CD86, LGALS9, E2F3P1, S1PR4, PTPRC, CALML3, RNASET2, CSF2RB, RP11-1094M14.8, CPVL, NPIPB5, VSIG4, FGD2, NOD2, COL6A5,
HLA-DOA, MNDA, ANKRD30BL, MLLT6, TRBJ1-5, CST3, RNF213, RP11-120K18.3, PSD4, HLA-DRB1, ITGB7, HLA-DMA, HDC, TRPM2, HLA-F, TBX21, CCR2, SAMHD1, UNC13D, SIGLEC12, CCR1, SAMSN1, RASSF4, CD300C, AOAH,
ARHGAP25, TRAV8-6, FGL2, RP11-686D22.10, CXorf65, AC018755.18, TMC6, TRIM15, LTB, BATF, TLR8, SIGLEC7, TRAV16, IL16, CD5, TRAJ28, CCL18, CCR5, TMC8, PTGER4, P2RY8, CD84, SBNO2, SYK, TRBJ1-1,
KSR1, CTD-3187F8.15, CCDC88B, GIMAP5, KRT6C, CD209, TNFRSF18, TRAJ13, TLR1, DPEP2, CISH, TRAJ45, TRGV4, LGALS2, C1QA, TRBV7-6, TRBV6-2, WIPF1, SEMA4D, TRAJ19, GVINP1, TRAV38-2DV8, TRAJ29, CXCL9, TRAV13-2,
ACAP1, TRBV11-1, TRAJ25, TRAF3IP3, LTB4R2, TPSD1, CTSG, TRAC, DUOX1, NFAM1, CD52, ZZEF1, LDLRAD4, IL4I1, TSPOAP1, TRAV41, SYNE3, MS4A7, H6PD, C1orf162, TRAV4, NBPF19, FNBP1, DEF6, PSTPIP1,
COXFA4L2, HLA-DRB3, TRAJ1, HLA-DQB1, ZNF354B, ZMIZ2, CD300A, AC011515.2, TRAJ18, IKBKB, APOL3, AIF1, NBEAL2, WDR74, TRAJ21, ARHGAP27, PIK3AP1, C3, ADAP2, GBP2, TRAJ17, ATG16L2, TRAJ44, BIRC3, CD93,
IQSEC1, TRAJ20, CD1B, ARHGEF6, CLEC4G, IL18RAP, TRAV2, ARHGEF1, LILRB4, PLEKHM1P1, CD1C, TRBV24-1, GPR42, FAM78A, DCANP1, HTRA3, GAK, ZNF276, TRBV7-8, THEMIS2, ACKR1, TLE3, STAT5A, PNRC1, ITGAL

Transcription factor: SPI1 (Spi-1 proto-oncogene)
